Organism: Mus musculus
Source: miEAA, miRTarBase mature

microRNAs (6):
mmu-miR-199a-3p, mmu-miR-199b-3p, mmu-miR-19b-3p, mmu-miR-26a-5p, mmu-miR-875-3p, mmu-miR-301b-3p

microRNA set: Gng12
